Organism: Xenopus tropicalis
Source: Alliance of Genome Resources disease annotations
Evidence codes: IEA electronic annotation

Associated genes (1):
- kif23 (kinesin family member 23): implicated via orthology, IEA based on KIF23 (Hsa), Kif23 (Mmu)

Disease: congenital dyserythropoietic anemia type IIIa
A congenital dyserythropoietic anemia characterized by nonprogressive mild to moderate hemolytic anemia, macrocytosis in the peripheral blood, intravascular hemolysis, and giant multinucleated erythroblasts in the bone marrow and that has material basis in heterozygous mutation in the KIF23 gene on chromosome 15q23.
Identifier: DOID:0111399
Synonyms: anaemia with multinucleated erythroblasts; anemia with multinucleated erythroblasts; CDAN3A; CDA type 3A; hereditary benign erythroreticulosis
Parent terms: is a autosomal dominant disease; is a congenital dyserythropoietic anemia
